Organism: Homo sapiens
Source: miEAA, Cellular miRNAome Highly expressed mature

microRNAs (12):
- hsa-miR-222-3p
- hsa-miR-10a-5p
- hsa-miR-22-3p
- hsa-miR-99b-5p
- hsa-miR-30a-5p
- hsa-miR-191-5p
- hsa-miR-125b-5p
- hsa-miR-92b-3p
- hsa-miR-127-3p
- hsa-miR-92a-3p
- hsa-let-7a-5p
- hsa-miR-100-5p

microRNA set: Highly expressed in Mesenchymal stem cell derived spinal cord
